Organism: Drosophila melanogaster
Source: Alliance of Genome Resources curated wild-type expression

Genes expressed here (5):
- D (Dichaete): (embryonic stage 8, immunohistochemistry) PMID:11874912; (early extended germ band stage, immunohistochemistry) PMID:11874912; 3 more
- hkb (huckebein): (embryonic stage 10, immunohistochemistry) PMID:9056782
- Meltrin (meltrin): (embryonic stage 8, RNA in situ) PMID:20705134; (early extended germ band stage, RNA in situ) PMID:20705134; 3 more
- ey (eyeless): (embryonic stage 10, immunohistochemistry) PMID:17900877; (embryonic stage 9, immunohistochemistry) PMID:17900877; 1 more
- ind (intermediate neuroblasts defective): (embryonic stage 11, RNA in situ) PMID:17900877; (embryonic stage 6, RNA in situ) PMID:9832510; 15 more

Further genes annotated to more specific terms (1):
- stg (string)

Structure: ventral neuroectoderm intermediate zone
A 2-3 cell wide mitotic domain of cells in the ventral neuroectoderm that divide approximately synchronously during mid-stage 9 and that extends medially from the medial edge of lVN (FBbt:00015558) to the lateral edge of mVN (FBbt:00015550).
Identifier: FBbt:00015559
Synonyms: intermediate ventral neuroectoderm; iVN; ventral neurectoderm intermediate zone
Parent terms: is a mitotic domain; part of ventral neuroectoderm
Child terms with annotated genes: ventral neuroectoderm intermediate zone 1 (1)
